Organism: Homo sapiens
Source: Enrichr library PFOCR Pathways 2023
Set type: genes read from a pathway figure of a published paper
Resource: https://pfocr.wikipathways.org/

Genes (9):
- CASP8 (caspase 8)
- FAS (Fas cell surface death receptor)
- CD69 (CD69 molecule)
- LCK (LCK proto-oncogene, Src family tyrosine kinase)
- CD28 (CD28 molecule)
- APC (APC regulator of Wnt signaling pathway)
- ZAP70 (zeta chain of T cell receptor associated protein kinase 70)
- CD44 (CD44 molecule (IN blood group))
- IL7R (interleukin 7 receptor)

Gene set: PMC3342067 F4
Study: PMC3342067
